Organism: Mus musculus (genes given as human orthologs)
Source: Harmonizome dataset MPO Gene-Phenotype Associations
Set type: phenotype
Association: gene-phenotype associations from phenotyping studies of knockout mice
Measurement: association by various assays depending on phenotype

Genes (861):
GPM6A, EP400, GLI2, VCL, HAND1, STEEP1, BAX, ABI1, TLR2, FN1, ARL6, AXIN1, DLX2, NRG1, MEGF8, NEUROD4, CHRD, RORA, SKI, KIF27, STK11, SKOR2, TCF12, TSC2, STIL,
FKRP, ERBB2, GAS1, AXIN2, CDKN1A, XBP1, MSX1, KDM2B, PTPN12, TRIM45, NEK1, COL10A1, NPY1R, ANKRD17, KIT, CNBP, REV3L, FOXC2, TP53BP2, PEX11B, GPR37L1, MARCKSL1, LTBP1, CYFIP2, POU4F3,
PCSK6, EGLN3, AMN, ADAMTS20, SH2D3C, NUP133, NOS1, NPY2R, TCTN1, MYC, RPGRIP1L, HSD17B2, IFT38, STAU1, CXCR2, ADGRG6, TCF4, SMARCC1, SMAD1, AK8, MECOM, ATP2B2, DPH1, NR6A1, LAMC1,
TRPM6, RAD9B, OR10A4, RDH10, MRTFB, FAT1, DZIP1, POMK, HYDIN, TENM4, MIB2, SUZ12, LMX1B, LRRK2, IFT25, FSTL1, JAM3, MED24, NES, NME7, CUX2, HGS, GNB1, FOXJ1, MLST8,
CYCS, CCDC57, SOWAHB, DAGLA, FZD9, ADGRA2, KIAA0586, COQ7, NOTCH1, GLRX3, PURA, TOP2B, MTHFD1, HHEX, TCF7L1, P2RY2, JMJD6, STK36, ASS1, SP8, KIF20B, PRDM8, NEFH, PFKL, ZDHHC15,
IGF2BP1, GCM1, ID2, PAFAH1B1, TLR3, HLA-DOA, KIF2A, BTAF1, EPCAM, NEFM, IFT57, PLXNA4, RAX, PTCH1, EN1, FMR1, SEMA4C, NTF4, SALL4, SHANK1, DNAAF4, CXCL12, CTNNBIP1, PLAGL1, LHX1,
GATAD2A, SLC39A4, CHN1, NME5, TTL, HDAC8, PRKAB1, NCSTN, ZIC1, SMPD1, TIAM1, EMX2, ACTL6B, DYNC2LI1, IFT54, SETD2, CHRM1, ALDH1A2, KALRN, TBC1D32, SIRT1, ERF, NODAL, MYD88, RBL2,
MNX1, PFDN1, FDFT1, VANGL2, HDAC4, TBR1, MKKS, PTPRS, ARNT, OR51E2, INKA1, NLGN3, ULK4, TMEM176B, TRIM71, AHI1, DNMT3L, MBOAT7, HIF1A, ARID3B, PHGDH, LIAS, TTC21B, MEN1, SSBP3,
FIGN, ZIC3, CXCR4, NR4A2, BCL10, SPEF2, PROKR2, PRNP, GPR161, OR8A1, NCOA6, CASP9, NGEF, MGAT1, NUP50, NEUROD1, SEMA3F, BBS1, TDO2, DNMT3B, INTU, LHX6, ASAH1, LLGL1, HSD17B7,
BRD2, DYRK1A, EFNB3, DISP1, GRIP1, SRD5A3, FGFR2, PLCB4, BRD1, LRP8, TRAF6, FOXQ1, CSK, FKBP8, TBX1, LAMA5, KAT6B, IL6ST, NINJ1, PLOD3, EHMT2, MID1, CCNF, TRIM28, MED23,
CCDC88A, SOX2, CCKAR, BMP7, QKI, DPH3, NPHP3, GFAP, CDK5RAP2, DRD2, NOG, STIP1, DEAF1, CNTN1, FGF3, HOXB13, CHST14, EPHA8, OLIG2, ARHGEF5, RPL24, RND3, DLL3, APC, ALX3,
GLMN, ROBO2, HIPK2, NUMB, PSAT1, CYP26A1, TFAP2A, MNS1, TBXT, CASP3, RAPGEF2, MCOLN3, LARP7, NF1, TMED2, BASP1, KIF3A, ATOH1, ERBB4, IFT172, FGFR1, KIF7, FUZ, DNER, MDFI,
FRS2, IPMK, RFX4, LBR, EFNA2, CITED2, BRCA2, ITPK1, NRP2, KDM8, POLB, EBF1, KIF3B, EPHB3, FEV, RALA, CDK5, MBD1, TWIST1, RAD17, VLDLR, ERP44, SPTAN1, LMX1A, PTEN,
PTPN11, PTPN6, CACNA1A, CEP41, APOB, ID4, APH1A, EPHB2, SEMA7A, FOXA2, L1CAM, SALL2, COL2A1, DMRTA2, HES1, PTK7, GADD45A, DCC, PIP5K1C, ROBO1, UCHL5, VAV2, PLK4, PARD3, TCTN2,
MBD4, POMGNT1, PAX3, RNF111, BCOR, VAX1, FLRT3, MSI1, FBXO45, SP2, HOXA1, GATA4, EP300, SEC24B, WNT3A, ARID1A, CHRNA7, SS18, DKK1, AMBRA1, MESP2, ZNRF3, KLF7, TGFB2, TINF2,
JARID2, ASCL1, RTTN, CCL22, LRP2, ADGRG1, CYFIP1, IFT140, NPAS3, TRAF4, RPL38, TRAM2, FERD3L, SIX1, LEP, NR5A1, PAX2, ZNF423, SOX11, ITGA6, EPB41L5, NDST1, EGR2, EGFR, KIF19,
PALB2, RPS7, COMMD1, CERS1, MED31, PROK2, GPHN, MYCBP2, ITGB1, MUSK, DHCR7, CHMP5, SOCS7, ALKBH1, CACNA2D2, NR4A3, GCM2, NKX2-8, VAMP7, MKS1, SMO, TGFB1, GRID2, NTF3, TUBB2B,
TP53, HHIP, BMPR1A, ROBO4, TCOF1, HPRT1, SHROOM3, HOXB1, OTX1, DNMT1, PTPRF, DCTN5, VAX2, ADNP, SMAD5, LPAR1, SPINT2, MECP2, NEUROG2, PRKCQ, PNPLA6, ZFP36L1, CRPPA, NOTO, EN2,
POFUT1, POGLUT1, FGFRL1, TP73, CASP8, CELSR1, TNIK, NPM1, SYN1, ZBTB18, ZNF148, XRCC2, NMNAT2, INPP4A, ADD1, F2R, SFRP2, PTK2, CENPA, EPHA2, LRP6, LMO2, INPP5E, PRRX1, MAGOH,
TFRC, MAPK8IP3, RAF1, FUT9, TWSG1, PMM2, PIKFYVE, TBX6, PLXNA3, EPHA7, FGF8, RERE, IFT88, SHH, MSX2, NRP1, MTTP, PATZ1, TUBB3, CSNK2A1, TXNRD1, PRX, GJA1, INSM1, NDE1,
FBXL5, GNPAT, HSPG2, SERPINH1, NDEL1, CHTOP, SYN3, GLDC, GAP43, B9D1, DNAAF2, TGFBR1, CTBP2, DLG5, KCNA1, ARX, NAPA, SESTD1, CAV1, CRIPTO, RGMA, RPL27A, MAPK7, FURIN, ENAH,
GALC, CCND2, CALR, ACP2, MTHFD1L, HIPK1, GSX2, GRHL3, CDKN1B, PHOX2B, CFL1, CNTF, LMO4, WASF1, DLG3, MDM4, RC3H1, LGI1, LHX8, PAK2, C2CD3, ARFGEF2, NEIL3, HMX1, AGO2,
CDKN2C, SMG1, TGIF1, DNAH5, GDPD5, HUS1, MED1, MCPH1, LASP1, FKBP1A, PDGFC, ELP1, CRTAC1, PTPN9, XIST, TXN2, PEX5, GBX2, FBXW7, RAPGEF1, SLC31A1, PHACTR4, EDN3, SYN2, MTF2,
BAG6, RAB23, CCDC40, ITGA5, FZD3, DSCAM, CDH2, ENPP2, TAL2, RTP1, SIX3, PGAP1, SMAD2, RTN4R, SCN8A, POU3F2, RELN, WNT1, EPHA4, KDM6A, NFIB, NFIX, ATP2C1, DLX6, EHMT1,
ZEB1, GTF2I, TMEM231, WDPCP, PAK4, NAT1, GDF11, UHRF1, TMEM67, LBX1, SRGAP3, ODAD2, ZIC5, HHAT, WDR19, MDK, SLC25A19, AK7, USP18, TERC, KAT2A, PDPK1, MAFB, CC2D1A, MYH10,
FEZF2, YY1, LMNB2, TMEM107, TTBK2, JUN, DNAI1, ARHGAP35, ARL13B, EPHB1, PRMT3, OTX2, KLK8, FOXH1, GLI3, BMPER, FEN1, RAD54L2, CNR1, EBF2, CACNG2, VEGFA, TULP3, MSGN1, UBR5,
PAX6, HESX1, GDF7, IFT122, NUAK2, NTRK2, HIC1, CRB2, MAP3K12, FOXP2, SMARCA4, ZIC4, ATXN1L, ARHGAP32, LHX2, EDA, SALL1, PALLD, HSPA5, KITLG, KIF26A, JAG1, SLC17A5, PTF1A, HIRA,
MESP1, ADAM10, TAMALIN, BDNF, HOXB2, FREM2, RTN4, NCKAP1, PKD1, TLR4, DVL2, BBS4, CHD7, ELAVL4, ROR1, B4GALT2, CCDC160, LHX5, POU1F1, RAD51D, ZIC2, TFAP2E, TSC1, ISL1, CDK5R1,
MAP3K7, RBM12, PEX2, HECTD1, BHLHE22, SYNPO, TPBG, GATA3, RYBP, MIB1, REST, THRA, FBLN1, PIGA, ATP11A, DLL1, LATS2, AGRN, ELOA, SPTBN1, E2F5, UNC5D, OVOL2, PYGO2, KMT2B,
DCLK1, AMT, TERT, ZEB2, KIDINS220, ROBO3, ASTN1, MET, CADPS2, WASL, SERPINE2, PSEN1, NFIA, MMP24, ZBTB20, CORO1C, MYCN, IGF1R, FEZF1, FOXG1, SPAG6, RTEL1, NR2E1, SCUBE1, HTT,
FAT4, BMPR1B, POR, APAF1, ATMIN, ITGAV, LRRTM4, VAC14, NCAM1, OPA1, SEMA3A, NRN1, PLP1, FOXC1, MED12, SLX4, RB1, KCNJ6, BMP2, CEP290, OPHN1, FST, SCRIB, UNC5B, SOX10,
DLC1, RBL1, CEND1, MARCKS, TEAD2, DDX11, DNM1L, MTOR, PFDN5, COL18A1, F3, SMARCA1, MAP3K4, DPCD, NOTCH3, PITX2, G6PD, KHDRBS1, ALX1, DAB1, STRAP, DCX, CDON, CTNNB1, LEPR,
PDGFRA, RET, BRCA1, EFNA5, DCHS1, SMURF2, CECR2, ABL1, SHB, SNX13, DACT1, ZBTB14, AFDN, PHOX2A, CELSR3, NR2F1, ERBB3, KRAS, FGF2, TOM1L2, CHN2, PLXNB2, OLIG3, UNC5C, GTF2IRD1,
PAX5, FOLR1, CREBBP, FOXP4, CARD10, TFB1M, LDB1, DLX5, LEF1, CC2D2A, MAPT, MAP1B, DYNC2H1, DCTN1, GRHL2, NGFR, HOXA2, FOXB1, TBATA, PLPP3, SUFU, EFNB2, SLC40A1, RRN3, NHERF1,
DNM2, BCL2L2, CTNNA2, LUZP1, USP9X, BRAF, ITGB8, YBX1, NR1D1, TDG, PTBP2

Gene set: abnormal nervous system development
impaired or altered growth of the components of the nervous system (Mammalian Phenotype Ontology, MP_0003861)
Link: http://www.informatics.jax.org/searches/Phat.cgi?id=MP:0003861
